Organism: Homo sapiens
Source: Harmonizome dataset HPO Gene-Disease Associations
Set type: phenotype
Association: gene-phenotype associations by mapping disease genes to disease phenotypes
Measurement: association by data aggregation

Genes (16):
- MAPT (microtubule associated protein tau)
- UBA1 (ubiquitin like modifier activating enzyme 1)
- SETX (senataxin)
- TFG (trafficking from ER to golgi regulator)
- UBQLN2 (ubiquilin 2)
- ASAH1 (N-acylsphingosine amidohydrolase 1)
- SOD1 (superoxide dismutase 1)
- ALS2 (alsin Rho guanine nucleotide exchange factor ALS2)
- SMN1 (survival of motor neuron 1, telomeric)
- MATR3 (matrin 3)
- PFN1 (profilin 1)
- FIG4 (FIG4 phosphoinositide 5-phosphatase)
- C9orf72 (C9orf72-SMCR8 complex subunit)
- PSEN1 (presenilin 1)
- IGHMBP2 (immunoglobulin mu DNA binding protein 2)
- VRK1 (VRK serine/threonine kinase 1)

Set: motor neuron atrophy
Wasting involving the motor neuron. (Human Phenotype Ontology, HP_0007373)
Link: http://compbio.charite.de/hpoweb/showterm?id=HP:0007373
